Organism: Homo sapiens
Source: Enrichr library Rare Diseases AutoRIF ARCHS4 Predictions
Set type: genes associated with a disease
Resource: https://amp.pharm.mssm.edu/geneshot/

Genes (200):
ACOD1, ACSL1, ADA2, ADAM8, ADGRE2, ADORA2A, ADPRH, AMPD3, AOAH, AP5B1, APOBR, APOL3, APOL6, AQP9, ARAP1, ARHGAP27, ARHGAP30, ARHGAP45, ARRB2, BCL3, C3AR1, C5AR1, CASP5, CCR1, CCR5,
CCRL2, CD274, CD4, CD40, CD48, CD53, CD68, CMPK2, CSF2RB, CTSS, CTSZ, CYTH1, CYTH4, DDX60L, DHX58, DOCK2, DTX3L, EFHD2, EHD1, ELF4, ELL, EMILIN2, EPSTI1, FCGRT, FGR,
FMNL1, GBP1, GBP2, GMIP, GPR132, GPR84, GPSM3, GRAMD1A, GRN, HCK, HCLS1, HELZ2, HLA-A, HLA-B, HLA-DRB1, HLA-E, ICAM1, IFI30, IFI35, IFI44, IFIH1, IFIT2, IFIT3, IFNGR2, IL10RA,
IL15RA, IL1RN, IL27, IRF1, IRF5, IRF7, IRF9, ISG20, ITGAX, LAP3, LAPTM5, LCP1, LCP2, LGALS9, LILRA6, LILRB1, LILRB2, LILRB3, LILRB4, LITAF, LSP1, LYN, MAN2B1, MGAT1, MMP19,
MOB3C, MPEG1, MSC, MX1, MX2, MYD88, MYO1G, MYO9B, NADK, NCF1, NCF1B, NCF1C, NCF2, NCKAP1L, NFKB1, NFKB2, NFKBIE, NINJ1, NLRC5, NOD2, OAS1, OAS2, OAS3, OASL, OGFR,
OSCAR, PARP10, PARP12, PARP14, PFKFB3, PIK3AP1, PIK3R5, PILRA, PIM3, PLAUR, PLEKHO1, PLEKHO2, PML, PPP1R18, PRKCD, PSAP, PTAFR, PTPN6, RASSF5, RELB, RHOG, RNF19B, RPS6KA1, RSAD2, SAMD9,
SBNO2, SECTM1, SHFL, SIGLEC1, SIGLEC9, SIRPA, SLAMF1, SLAMF7, SLC15A3, SLC2A6, SLC43A2, SMAP2, SOCS1, SOCS3, SOD2, SPI1, SQOR, STAT1, STAT5A, STAT6, STX11, STXBP2, SUSD6, TAP1, TCIRG1,
THEMIS2, TICAM1, TLR2, TLR8, TMEM127, TNF, TNFAIP2, TNFAIP8, TNFRSF14, TNFRSF1B, TNFSF10, TNIP1, TOM1, TRAF1, TRIM22, TRIM25, TYMP, TYROBP, UNC93B1, VASP, VAV1, WAS, WIPF1, ZC3H12A, ZNFX1

Gene list: West nile encephalitis
